# Mesothelioma cell, Lung, Malignant Mesothelioma

Organism: Homo sapiens
Source: CellMarker 2.0
Tissue: Lung
Condition: Malignant Mesothelioma

Marker genes (1):
- HBME-1: experiment (PMID 9023557)

Cell Ontology: CL:0001064
Papers: Immunohistochemical phenotype of malignant mesothelioma: predictive value of CA125 and HBME-1 expression. Histopathology 1997 (PMID 9023557)
